Organism: Homo sapiens
Source: miEAA, GO Annotations indirect mature

microRNAs (126):
hsa-let-7f-5p, hsa-miR-105-5p, hsa-miR-10a-5p, hsa-miR-10b-5p, hsa-miR-1228-3p, hsa-miR-1247-3p, hsa-miR-1257, hsa-miR-1273h-5p, hsa-miR-130b-5p, hsa-miR-146a-3p, hsa-miR-146b-5p, hsa-miR-1470, hsa-miR-149-3p, hsa-miR-155-5p, hsa-miR-1827, hsa-miR-185-5p, hsa-miR-1910-3p, hsa-miR-1976, hsa-miR-2114-3p, hsa-miR-224-5p, hsa-miR-2467-3p, hsa-miR-26b-5p, hsa-miR-296-3p, hsa-miR-30b-3p, hsa-miR-3124-3p,
hsa-miR-3156-5p, hsa-miR-3183, hsa-miR-3192-5p, hsa-miR-335-5p, hsa-miR-339-5p, hsa-miR-34b-3p, hsa-miR-3611, hsa-miR-3612, hsa-miR-3614-5p, hsa-miR-3685, hsa-miR-3689a-3p, hsa-miR-3689b-3p, hsa-miR-3689c, hsa-miR-372-5p, hsa-miR-377-5p, hsa-miR-383-3p, hsa-miR-383-5p, hsa-miR-384, hsa-miR-3909, hsa-miR-422a, hsa-miR-4257, hsa-miR-4282, hsa-miR-4421, hsa-miR-4453, hsa-miR-4469,
hsa-miR-4537, hsa-miR-4538, hsa-miR-455-3p, hsa-miR-4652-3p, hsa-miR-4661-3p, hsa-miR-4667-3p, hsa-miR-4684-5p, hsa-miR-4710, hsa-miR-4715-5p, hsa-miR-4723-3p, hsa-miR-4727-5p, hsa-miR-4728-3p, hsa-miR-4728-5p, hsa-miR-4743-3p, hsa-miR-4766-5p, hsa-miR-4790-3p, hsa-miR-5001-3p, hsa-miR-5009-3p, hsa-miR-505-5p, hsa-miR-513b-3p, hsa-miR-5193, hsa-miR-544a, hsa-miR-548c-3p, hsa-miR-548e-5p, hsa-miR-550b-2-5p,
hsa-miR-5571-3p, hsa-miR-5699-3p, hsa-miR-5702, hsa-miR-593-3p, hsa-miR-6086, hsa-miR-628-5p, hsa-miR-647, hsa-miR-6499-3p, hsa-miR-650, hsa-miR-6500-3p, hsa-miR-6511a-5p, hsa-miR-6516-5p, hsa-miR-660-3p, hsa-miR-661, hsa-miR-6732-3p, hsa-miR-6738-3p, hsa-miR-6749-3p, hsa-miR-6769b-3p, hsa-miR-6778-3p, hsa-miR-6779-5p, hsa-miR-6780a-5p, hsa-miR-6785-5p, hsa-miR-6791-3p, hsa-miR-6799-5p, hsa-miR-6807-5p,
hsa-miR-6817-3p, hsa-miR-6818-3p, hsa-miR-6819-3p, hsa-miR-6823-3p, hsa-miR-6829-3p, hsa-miR-6836-3p, hsa-miR-6842-3p, hsa-miR-6844, hsa-miR-6845-3p, hsa-miR-6847-5p, hsa-miR-6849-3p, hsa-miR-6852-3p, hsa-miR-6873-3p, hsa-miR-6877-3p, hsa-miR-6883-5p, hsa-miR-6895-3p, hsa-miR-7106-5p, hsa-miR-7110-3p, hsa-miR-7111-3p, hsa-miR-7161-3p, hsa-miR-758-3p, hsa-miR-7853-5p, hsa-miR-7855-5p, hsa-miR-7975, hsa-miR-7977,
hsa-miR-937-5p

microRNA set: thyroid hormone generation (GO:0006590)
